Organism: Danio rerio
Source: FishEnrichr library GO Biological Process 2018
Set type: genes annotated to a Gene Ontology biological process

Genes (23):
atp6ap1b, atp6v1f, atr, cfap20, chrd, dharma, dzip1, flot2a, foxh1, gdf3, has2, myh11a, ndr2, noto, pigp, plcd4a, rnf207b, sec14l8, shha, smad5, spaw, tbx16, tbxta

Gene list: regulation of morphogenesis of an epithelium (GO:1905330)
